Gene set: PMC7758290 F1
Species: Homo sapiens
Database: Enrichr library PFOCR Pathways 2023
Study: PMC7758290
Set type: genes read from a pathway figure of a published paper
Resource: https://pfocr.wikipathways.org/

Genes (19):
- C1S (complement C1s)
- C1S1
- C1S2
- C2 (complement C2)
- C3 (complement C3)
- C5 (complement C5)
- C6 (complement C6)
- C7 (complement C7)
- C9 (complement C9)
- CD46 (CD46 molecule)
- CD55 (CD55 molecule (Cromer blood group))
- CD55B
- CD59 (CD59 molecule (CD59 blood group))
- CD59B
- CLU (clusterin)
- CR1 (complement C3b/C4b receptor 1 (Knops blood group))
- FH (fumarate hydratase)
- FLNB (filamin B)
- TCN1 (transcobalamin 1)
